# His Phos 1

Organism: Saccharomyces cerevisiae
Source: YeastEnrichr library Pfam Domains 2019
Set type: genes whose proteins contain a domain or belong to a family

Genes (9):
TFC7, PMU1, PFK26, DET1, SHB17, GPM3, GPM2, GPM1, FBP26
